Organism: Mus musculus
Source: Gene Ontology annotations
Aspect: biological process
Evidence codes: IEA electronic annotation; IMP mutant phenotype; ISO sequence orthology; ISS sequence or structural similarity

Genes annotated directly (6):
- Actn2 (actinin alpha 2): involved in, IMP (occurs in fetal cardiomyocyte; has input Kcnn2) PMID:19815520; IEA; ISO
- Ehd1 (EH-domain containing 1): involved in, IMP PMID:21177873
- Ehd2 (EH-domain containing 2): involved in, IMP PMID:21177873
- Eipr1 (EARP complex and GARP complex interacting protein 1): involved in, ISS; IEA; ISO
- Pla2g4e (phospholipase A2, group IVE): involved in, IMP PMID:24413173; ISO
- Sorl1 (sortilin-related receptor, LDLR class A repeats-containing): involved in, ISS; IEA; ISO

Further genes annotated to more specific terms (3):
Akap5, Commd1, Zdhhc2

GO term: positive regulation of endocytic recycling
Any process that activates or increases the frequency, rate or extent of endocytic recycling.
Identifier: GO:2001137
Parent terms: is a positive regulation of intracellular transport; is a regulation of endocytic recycling
Regulates: positively regulates endocytic recycling
Child terms with annotated genes: positive regulation of endosome to plasma membrane protein transport (3)
